Gene set: Kidney-L3-Fibroblast
Species: Homo sapiens
Database: Enrichr library Azimuth 2023
Set type: marker genes of a cell type
Resource: https://azimuth.hubmapconsortium.org/

Genes (9):
- ABCA6 (ATP binding cassette subfamily A member 6)
- NID1 (nidogen 1)
- ATRNL1 (attractin like 1)
- FBLN5 (fibulin 5)
- C7 (complement C7)
- SVEP1 (sushi, von Willebrand factor type A, EGF and pentraxin domain containing 1)
- CDH11 (cadherin 11)
- CCBE1 (collagen and calcium binding EGF domains 1)
- CLMP (CXADR like cell adhesion molecule)
